Organism: Rattus norvegicus
Source: miEAA, miRWalk GO mature

microRNAs (8):
rno-miR-34a-5p rno-miR-132-3p rno-let-7d-5p rno-miR-206-3p rno-miR-21-5p rno-miR-1-3p rno-miR-494-3p rno-miR-320-3p

microRNA set: GO0007613 memory
